3',2'-cyclic GMP-AMP binding
Drosophila melanogaster, Gene Ontology annotations

Binding to 3',2' cyclic GMP-AMP (cGAMP) nucleotide, a cyclic purine dinucleotide that consists of AMP and GMP units cyclized via 3',5' and 2',5' linkages.

Identifier: GO:0140704
Synonyms: 3',2' cyclic-GMP-AMP binding; 3',2'-cGAMP binding; 3',2'-cyclic GAMP binding
Parent terms: is a anion binding
Aspect: molecular function
Evidence codes: IDA direct assay; ISS sequence or structural similarity

Genes annotated directly (1):
- Sting (sting): enables, IDA (part of defense response to virus) PMID:34261127; IDA (part of cGAS/STING signaling pathway; has input CHEBI:177334) PMID:34261127; ISS
